# MAX (MYC associated transcriptional regulator X)

Organism: Homo sapiens
Source: ChEA3, ReMap ChIP-seq library
Content: genes near the strongest ChIP-seq peaks of the factor, merged over experiments

Putative targets (1454):
MIDN, CIRBP, ATP5F1D, CIRBP-AS1, CBARP, FAM174C, PER1, JUNB, MIR5684, VAMP2, LINC01977, MALAT1, MIR6883, BORCS6, PNPLA2, JMJD8, TRIM7, FBXL16, WDR24, STUB1, LINC01962, CRACR2B, PRDX2, TMEM107, CBX8,
SNORA52, SNORD118, PIDD1, RPLP2, METRN, HES7, CD151, RHBDL1, RHOF, LINC01089, CBX4, PPP1R14B, SETD1B, FKBP2, RHOT2, TLCD1, NEK8, RNASEH2A, TRIM41, MIR4638, PLCB3, ZNF598, NPW, IRF2BP2, ANTKMT,
ALOXE3, SNORD4B, SNORD42A, TMEM88, RN7SL219P, MIR661, SNORD4A, NEAT1, SYNGR3, CYB5D1, IER2, STX10, SLC25A22, CCDC85B, SNORD42B, VEGFB, PIEZO1, AURKB, KDM6B, FIBP, PANO1, FLAD1, POLR2L, MIR4258, DPM2,
CKS1B, TSPAN4, SHC1, GFER, NOXO1, RPL23A, KLF16, EFNA2, WDR90, LENEP, ACTB, PIP5KL1, CCDC106, RAB34, FOSL1, ZBTB7B, CXXC5-AS1, DNAJC4, LAMA5, MIR612, ANKRD13B, HEXIM1, ENTPD2, ZNF581, GPR137,
ZNF580, PHF23, HAGHL, SSBP4, CCDC78, GIT1, BBC3, GABARAP, UPK2, BCL9L, NHERF2, LINC00963, EFNA3, CXXC5, PRRT2, NR1D1, H3C4, TRAF4, H2AC7, SAPCD2, H2BC7, PAGR1, MIR4492, DVL2, AHNAK,
H4C5, MAZ, NPDC1, TRPT1, CTSW, MILIP, MAFG, NUDT22, LINC00324, PLCD3, ARID3A, LTBP4, CDT1, MIR4653, RNF224, ST6GALNAC4, CYSRT1, FOSB, CEND1, SLC34A3, CLDN9, EFNA4, ACBD4, NANOS3, ELP5,
VGF, AP1S1, UBC, ZNF784, TBL3, RNF208, MIR5188, CLDN6, TNFRSF12A, MIR6747, CTDNEP1, APC2, ARHGAP45, NOL3, H4C4, KISS1R, MIR3190, EEF1G, MVP, MIR4530, KIFC2, MIR23A, ZFTRAF1, MIR4505, CCDC9,
MIR27A, PLEC, TUBB4B, MIR24-2, ID3, ZFP36, ERF, SIRT7, THOC6, MCRIP2, PTMA, PLEKHG2, HCFC1R1, CIC, ESRRA, METTL26, HES1, ERCC1, BHLHE40-AS1, TRMT112, PRDX5, FOXH1, UAP1L1, ID1, BAHCC1,
H2BC8, REXO1, SLC16A3, MRPL24, MIR6787, PCYT2, LRRC25, HSF4, H2AC8, PPP1R16A, RPS15, EXOC3L4, RN7SL688P, GREP1, MIR4740, BHLHE40, RNF151, NPB, ESYT1, ZC3H10, PRCC, MATCAP1, R3HDM4, MIR3193, PYCR1,
CATSPERZ, SNORA78, MIR212, MIR132, BAD, FASTK, SNHG9, EFEMP2, RNU7-1, RPS2, TMUB1, PYGO2, PTPN6, SFXN3, PDZD7, TCEA2, ISG15, HES4, C12orf57, SOX18, RPS21, RPL41, MIR1244-1, EPHA2, HEXIM2,
MIR6088, CDK5, PROCA1, MRGBP, TOR4A, AGAP3, LINC02288, RARA-AS1, ISG20L2, ANKMY1, U2AF2, SREBF1, KLHL17, METTL25B, ALYREF, BEST2, NOC2L, HIC1, MAFK, CIMIP2A, MYADML2, FAAP20, FAM89B, ZNRD2, ZNRD2-DT,
SNORA64, ANAPC11, RNPEPL1, MIR324, SLC4A2, OVCA2, LINC01970, ACTG1, DBP, TRADD, MIR3188, PPM1N, PLEKHN1, JUND, SNORA10, KCNK4, ZNF512B, FBXL8, ABCA7, NR2F6, IL40, NDOR1, TMEM203, PKMYT1, STPG3,
STPG3-AS1, SCYL1, NELFB, FUT7, TUSC2, EHBP1L1, CRIP1, OGFR, TPRN, ABHD17A, LINC00677, ARHGDIA, SOX12, OGFR-AS1, LTBP3, CLDN7, DLG4, RASSF1-AS1, BCOR, GSK3A, TEDC1, TNFAIP2, GPT, TUT1, CD7,
LINC01816, POLR2E, FSCN1, ADAM15, CDC25B, CENPB, PERM1, EIF5A, PUSL1, HYAL2, ACAP3, NOTUM, WFIKKN1, RNU6-927P, CDC37, MIR6727, ST6GALNAC6, LINC01971, PDE4A, APRT, TONSL, IRF2BPL, SAMD11, H3C6, CNN2,
ABCA2, MAN1B1-DT, MIR6737, RARA, CCDC57, DDIT4-AS1, MAN1B1, PSD, NDUFB10, C19orf25, ISYNA1, LRRC45, SEMA3B-AS1, HMGN4, SEMA3B, KAZALD1, SECTM1, MLLT10, RTN2, NRSN2, EXOC3L1, RASSF1, DDA1, MNT, CENPX,
ZMYND10-AS1, YBX2, TMC6, MIR3189, NRSN2-AS1, SKIDA1, CREB3L4, RNU6-384P, PPFIA3, ABHD8, CSNK1D, GATD1, TRIB3, DDIT4, SLC2A4, C19orf73, NRARP, LINC02908, CRTC2, FBXL15, GPS2, SLC39A1, DUSP28, MGAT4B, SPEF1,
RN7SL215P, INTS11, SLC33A2, PPP1R9B, ACADVL, CPTP, SNORD96A, SQSTM1, ZFP36L1, SAMD10, SKI, SPATA2L, CLCF1, H2BC12, PRR34, FTL, MIRLET7BHG, H2AC12, PRR34-AS1, TMC8, EEIG1, DCST1-AS1, HSP90AB1, FSCN2, ALDH3B1,
UCKL1, CA11, LAMA5-AS1, MIR3143, RAC3, P4HB, RPL3L, AGRN, H4C9, JSRP1, OAZ1, TAS1R3, NQO2, LINC01011, ZNF213-AS1, RNU6-2, SNORD95, TRIM47, E2F4, C11orf68, SHMT2, CCDC88B, TMEM259, DRAP1, CUEDC2,
SNORA48, ZNF628, ZNF865, ZMIZ1, SNORD10, CD68, SNORA67, PIM3, MIR6872, SLC1A5, EIF4A1, PRPF6, ICAM5, TMEM250, IQCN, MIR200CHG, DPH1, TBC1D24, LMNA, H2AX, MSL1, ZMIZ1-AS1, CRIP2, ZMYND10, RPL13A,
HSPB1, MIR200C, SNORD32A, H2BC6, SNORD33, SNORD34, FLT3LG, MIR6813, MIR7155, PFN1, SNORD35A, NDUFS8, HYAL3, NAA80, MEX3A, NTN3, ICAM4, MTA2, MIR141, GPX4, HYAL1, C2CD2L, MKNK2, ISOC2, ASIC3,
BABAM1, PCBP1-AS1, SMAD7, H2AC11, MPDU1, DBN1, COXFA4L2, NAT16, ENO3, SOCS3, MIR6821, H2BC11, PIH1D1, ALDH16A1, RNU6-1238P, TM7SF2, SNORD60, SNHG19, LINC01730, ZNHIT2, PLEKHH3, TRAF7, NIBAN2, COL9A3, RPS11,
LIF, DUSP1, PAQR4, ZMYND8, H4C12, NAB2, TONSL-AS1, EMD, RIN1, MIR181C, NACC1, IFRD2, SNORA70, TYMP, MIR6808, UNC93B1, CFL1, MIR181D, H4C8, UCKL1-AS1, SHKBP1, SERPINE1, SGCA, H2BC15, BICDL2,
ZNF213, RNF126, MIR4647, MIR146B, RPL10, SNORD35B, CYB561D2, TRMT1, CD248, NEMP1, SCO2, CBX2, VPS9D1-AS1, SMAD3, H2AC15, LINC00184, LIN7B, NPRL2, HSD17B1, PBXIP1, CAPN10-DT, CAPN10, NAT14, MIR7113, LSMEM2,
PRR7-AS1, FLNA, DCXR, MIR1181, LINC00899, ATN1, MRPL34, HMGA1, ASPSCR1, DAZAP1, FIZ1, SPAG7, HM13-AS1, MIR3619, LINC01273, ICAM1, H1-5, MIR4688, CIMAP1B, PRCD, MIR6893, H3C11, TRMT61A, H4C11, VASP,
LZTS2, PRR7, MIR33B, CEBPB, MIR4691, WBP2, H4C13, MDK, PEDS1, HNRNPF, PEDS1-UBE2V1, ABHD15, CTDSP1, GET3, KIF22, LBHD2, H2AC16, MRPL49, RGS19, ANXA2R, NFIC, IER5, MIR6777, RPL18, LIF-AS1,
PA2G4, ANKLE1, FOS, CEBPB-AS1, FAU, NAGLU, OPRL1, SSNA1, USHBP1, TBC1D17, SPHK2, ANAPC2, MAPK11, SLC35B2, CCND1, MAPK12, S100A6, MIR6835, TRIP10, TMEM151A, JTB, TMEM141, YIF1A, BRMS1, GPR108,
DPAGT1, MINCR, FSTL3, MIR150, OCEL1, NXPH4, SLC17A7, H3C2, SLC25A39, TMEM184A, S100A5, PNKP, MIR6864, H1-3, RACK1, MIR1229, AKT1S1, ANO8, MARCHF9, HMBS, SSC5D, GTPBP3, ZNF524, MIR6791, UBTF,
TRIR, CCDC183, CDK4, H2AC4, MIR6726, RTN4RL1, MIR6782, H4C2, SCARNA12, MIR6865, ROM1, TBC1D10C, H2AC14, H2BC14, CIAO3, B3GNT9, BAX, DVL1, RECQL4, MIR5787, BSG, KREMEN2, TP53I13, LRRC14, REEP6,
PCSK4, EML3, ID2-AS1, ATP6V0C, GADD45B, PEAK3, TUBB3, SLC7A5, RALGDS, B4GAT1, CKB, H3C10, PTOV1-AS2, SYT5, PGAP6, SNORD3J, MIR6768, COASY, CNTNAP1, CNPY4, MIR92B, TAF6, MIR26B, ID2, H3C12,
ATF4, H2AC17, DCST1, DCST2, SENP3-EIF4A1, H2BC17, MAP2K3, CRABP2, IER5L, CYGB, FGFRL1, MUC1, HRC, AP4M1, MCM7, GNAI2, SNHG16, NTMT1, IRF2BP1, MUS81, NEURL4, OSM, DENND4B, H2AC13, MIR4749,
NR4A1, MED29, H2BC13, SENP3, INF2, EHD1, SYNGR2, PAF1, GADD45GIP1, RAD23A, LSM4, SERTAD1, SNORD1C, ZNF48, SLC2A1-DT, DLGAP1-AS2, MRPL12, SLC2A1, ATP6V0B, SOX15, RN7SKP239, PTOV1-AS1, SRRT, TLE3, DNAAF3,
DLL4, GAMT, MPV17L2, MTX1, INAFM1, RABL6, CHRM4, H2BC5, PTOV1, B4GALT2, SNORD83B, THBS3, ELMO3, GSE1, TPI1, S100A3, MRPL28, TPGS1, CCR10, GDF15, MIR6875, FBXL19, WDR74, RNU2-2, SDF2L1,
FBXL19-AS1, MBLAC1, MOGS, NCAPH2, LINC01220, SEPTIN1, ABHD14A-ACY1, NACC2, PDLIM2, BCL3, MIR6786, MAP2K7, CCDC183-AS1, SNORD83A, TRIP6, C19orf67, SAMD1, TGFBR3L, LMF2, SLC25A11, TEDC2, TEX19, ARL16, PCBP4, RAB3A,
S100A4, MRPL53, TLE5, FERMT3, LINC02166, SLC26A1, UFSP1, ZNF276, MDS2, SLC29A1, VPS28, TNRC18, KLF6, HGS, MIR6515, PLP2, RNF167, NDST1, SNORD1B, GRN, DPH2, NDST1-AS1, MIR106B, TUBA4B, NME4,
MIR93, PRR19, TTC31, FCGRT, MIR25, ATXN7L3, TCIRG1, CHD3, ACY1, CCDC142, ABHD14B, CALR, KRTCAP2, CYC1, REEP4, MXI1, HDAC10, TRIM46, TMEM115, PRMT1, SWSAP1, H4C1, HNRNPL, SNORD1A, ZNF696,
TAFAZZIN, VPS9D1, HSPG2, LINGO3, NAA38, SNAPC2, SACK1E, RNU6-9, GLI4, GLI1, LINC00659, PHB2, CDKN2D, MED16, E2F2, MYL11, H4C6, MIR192, CNIH2, MIR1199, LRRC23, EMG1, DNASE1L1, CHMP2A, IRF3,
SLCO4A1, TNPO2, TNNI3, TACC3, MEF2D, MIR194-2, TMEM129, H1-4, MIR3621, WBP1, ARID1A, LRRC26, ZNF775, GPAA1, MIEF1, ABHD14A, ODAD1, BCL2L12, EML2, ALDOA, TBC1D10B, RNU7-26P, ADISSP, MIR4710, EML2-AS1,
GRK2, USP5, CDCA3, MIDEAS, HOXB6, HOXB3, COPS6, TMEM210, PLPPR2, LTC4S, FOSL2, LKAAEAR1, SNORD43, MISP3, CD63, HCN2, H3C1, C9orf50, EMP3, HR, TRIM8, UBE2M, DAND5, CCDC24, MZF1-AS1,
RNU6-236P, TRPM4, GLRX5, PAFAH1B3, SCARNA13, AMDHD2, H2BC3, KRI1, MIR6751, MIR4513, HDGF, TRIM28, LINC02870, MYL6B, GRINA, RAI1, MLX, BTG2-DT, MIR6807, BTG2, C8orf58, MIR301B, SERPINB6, ZNF771, POLD4,
LCN15, INHBE, MIR6847, RN7SL525P, IFI30, TUBGCP6, SNHG10, STX1A, RNU6-993P, LINC01348, MIR130B, GLB1L, MIR328, STK16, B3GAT3, TNFSF13, PPP4C, RPS16, LINC01775, MIR330, H3C3, SMIM29, SAMD14, MIR4648, ZFP36L2,
CARNS1, MAF1, KCNC3, DLGAP1-AS1, ZGLP1, LBX2-AS1, GRIN3B, ZIC5, SCRT1, TENT5B, RNU7-160P, INO80B-WBP1, LBX2, INO80B, ARHGEF19-AS1, H2BC10, ARMC7, RNF223, SNORA17A, BTBD2, SUPT5H, DIPK1B, SNHG7, EXOSC4, ZCCHC3,
ZIC2, RPS19BP1, EEF1AKMT4-ECE2, IDUA, PRICKLE3, RPL3, ALG3, CSK, PGP, HCG11, INTS1, MIR4750, DGKQ, C20orf204, MIR4321, ENO2, MIR194-2HG, FARSA, CYP27B1, CDHR2, PCBP1, C3, TUBA4A, LINC01126, FHOD1,
PDLIM7, CTXN1, CCDC85C, RN7SL236P, ADM, BRICD5, C10orf95-AS1, CDC42BPG, MC1R, SLC25A10, CENPM, KCNK7, SNORD36C, SNORD36A, SNORD36B, LYL1, SNORD24, RHBDF2, TMSB10, HOXA7, TRABD2A, SHISA7, DNAJB2, PCGF1, H3C8,
NR1H2, CALML6, CASKIN1, RPL7A, SERTAD3, NFKBIE, MIR4761, MED22, MIR152, RN7SL836P, RN7SL385P, EFNA1, MFRP, SURF2, PPP1R35, LRRC8E, HOXB8, SURF1, PDXP, SNORA57, HOXA3, SNORD22, COPZ2, CSKMT, MYMX,
RDH5, C11orf98, UQCC3, BCKDK, SCARB1, TFAP4, PLXND1, TRIM65, ATP5ME, KHK, PLK3, RNF44, LGALS1, PHPT1, FGF22, AMPD3, SNORD30, TSC2, ZFPM1, RNA5SP463, CDH24, ZBTB45, SLC52A2, HOXA6, BMF-AS1,
LBHD1, MSRB1, ABCB8, DYNLT4, AMH, CATSPERQ, MED24, STX5, ACTN4, AGAP2, SCAMP4, BCL6B, RAPGEF1, MXRA7, KLHDC7B, CSRNP1, LINC02874, LINC00592, MYL5, TUBG2, MIR4284, C10orf95, SNORD28, ADAT3, DECR2,
MAGIX, ZBTB7A, CDC34, NTHL1, FRMD8, MIR4736, NES, GFY, SNORD27, CAMK2N2, PPP1CA, MMP25, CCDC116, MIR8085, BTBD19, PRPSAP1, PCOLCE-AS1, MLST8, PSMG3-AS1, MIR5088, LRCH4, NRL, KAT8, E4F1, MAFF,
TLX2, PRKCZ-AS1, SNORD26, MAST1, SET, PPP1R13L, FBXO24, MAMDC4, ZNF526, PTH2, AJM1, EMILIN1, WDR97, GAPDH, MRPL43, SNORD25, DEDD2, ATG9B, POLR1G, PCOLCE, DCAF11, DOT1L, EEF1AKMT3, SYVN1, SNHG1,
UNC45A, CORO6, AP3D1, HMG20B, MIR142, MIR497HG, REPIN1, LINC01270, MXRA8, SLC3A2, TWNK, GASAL1, PPP1R27, KRT80, VMA22, ENTPD8, RN7SL391P, TBX6, ACAP1, TNNT1, SLC38A2, PIM1, IMP4, SHARPIN, FARSA-AS1,
H1-1, LRRC24, SMCR2, PTTG1IP, MIR1469, H4C7, RN7SL473P, ASIC4, MRFAP1L1, SLC50A1, RN7SL619P, MIR5093, RUNDC3A-AS1, TLCD3B, SAP25, S100P, LINC02481, MIR7114, RN7SL265P, RAB1B, MFSD12, VPS18, TMEM205, WNT1, ACHE,
FBXL6, RAB13, HDDC3, TNFRSF1A, SNX33, FTH1, ARRDC1, AGPAT2, ABALON, ANKRD13D, MIR497, ITGA7, BLOC1S1, AP5S1, RN7SL600P, BICDL3P, IMP3, RNF181, RAB3D, PPP1R37, C1QTNF5, MIR195, MLLT6, PRR36, JADE2,
LINC01836, CCDC9B, LCN8, PTCH1, LINC00887, MCRIP1, B4GALT1-AS1, TMA7, TMEM52, CCDC51, JMJD6, H3C7, EEF2, METTL23, GEMIN7-AS1, LFNG, CARM1, PSENEN, TSPOAP1, B4GALT1, SLC49A3, SLBP, PSMG3, U2AF1L4, HOXC-AS1,
ZNF3, LMNB2, PTBP1, MIR6784, RN7SL684P, POLRMT, IGFLR1, RTBDN, UBE2V1, MIR6775, METTL1, RAB26, SFTPC, LINC02139, PSAP, PSME1, SLC22A31, MADCAM1, HOXC-AS2, YDJC, LGI3, GPS1, FDX2, SLC16A5, H2BC9,
NFE2L1, FITM1, TMEM190, PLXNB2, HPCAL1, HOXA5, PSD2-AS1, MIR1915HG, ZCWPW1, INTS5, MYL6, RPS6KB2, FAM131A, HOXC9, UBXN1, FXYD1, MAPKAPK3, EEF2K, SLC34A1, DPM3, MRPL4, LGI4, ZBTB42, MEPCE, ABHD15-AS1,
LASP1, CISH, GANAB, DDN-AS1, IL11, ZMYND19, MARK4, USP39, GEMIN7, SLC25A29, GIGYF1, ABHD11, GZMM, PRRC2B, RAB40C, ZNF358, SNORD37, NOL12, RFNG, HOXA10-AS, ATRIP, EPOR, MYH9, FXYD7, LDB1,
STAC3, SPSB2, TMEM91, PTPN18, TMEM150A, RNU6-940P, SLC16A13, AKT1, CTF1, MIR6750, INAFM2, HOXB5, TBC1D22A, PLA2G6, TUBB, UNC13D, RPL19, ATOH8, RPL29, MIR345, NUDT8, NFKB2, PPRC1, LIN37, BLOC1S4,
RNA5SP392, FOXO3, MCOLN1, MIR1915, MIR425, KCNH2, NOXA1, EMC9, MIR4734, GIPR, E2F1, GALE, EXD3, CCDC159, AGTRAP, PIM2, NDUFAF3, ARAP1, ARMC5, TGFB1, MIR7111, VKORC1, C8orf82, QSOX2, ANKZF1,
STARD10, OST4, TECR, NCOR2, MIR191, ATG9A, GNB1, RNU6-502P, BACC1, MIR196B, SH2B3, DDN, RN7SL513P, TIMP2, ARHGAP4, NSMF, IGF2BP3, NAA10, MYO1C, EDF1, SCD, OXLD1, MOSPD3, ADAMTSL4-AS1, CACNB1,
LYPLA2, TALDO1, PDGFB, DGAT1
